Organism: Homo sapiens
Source: Probes & Drugs

Targets (4):
- MAPK11 (mitogen-activated protein kinase 11): biochemical pActivity 7.3
- MAPK12 (mitogen-activated protein kinase 12): biochemical pActivity 7.3
- MAPK13 (mitogen-activated protein kinase 13): biochemical pActivity 7.3
- MAPK14 (mitogen-activated protein kinase 14): biochemical pActivity 7.3

Compound: BMS-626531
